Organism: Mus musculus
Source: Mouse Genome Informatics, Mammalian Phenotype annotations of single-gene genotypes

Genes whose perturbation gives this phenotype (1):
- En1 (engrailed 1): En1<tm1(Otx2)Wrst>/En1<+> PMID:12764108

Phenotype: ectopic dopaminergic neuron
abnormal location of one or more of the neurons that utilize dopamine as a neurotransmitter
Identifier: MP:0011450
Synonyms: ectopic dopaminergic neurons
Parent terms: is a abnormal dopaminergic neuron morphology; is a ectopic neuron
